# Macrocytic Anemia MP:0002811

Organism: Mus musculus
Source: Enrichr library MGI Mammalian Phenotype Level 4 2024
Set type: genes associated with a phenotype
Resource: http://www.informatics.jax.org/

Genes (16):
- Cdk5rap2 (CDK5 regulatory subunit associated protein 2)
- Eif2ak1 (eukaryotic translation initiation factor 2 alpha kinase 1)
- Kit (Kit proto-oncogene receptor tyrosine kinase)
- Kitl (kit ligand)
- Pdgfb (platelet derived growth factor subunit B)
- Polg (polymerase (DNA directed), gamma)
- Rpl5 (ribosomal protein L5)
- Sf3b1 (splicing factor 3b, subunit 1)
- Slc4a1 (solute carrier family 4 (anion exchanger), member 1)
- Smap1 (small ArfGAP 1)
- Snai2 (snail family zinc finger 2)
- Tfr2 (transferrin receptor 2)
- Tmcc2 (transmembrane and coiled-coil domains 2)
- Tnfsf11 (tumor necrosis factor (ligand) superfamily, member 11)
- Tpi1 (triosephosphate isomerase 1)
- Trp53 (transformation related protein 53)
